Organism: Homo sapiens
Source: GeneSigDB
Tissue: Colon
Study organism: Human
Platform: Custom cDNA Array
Source paper: PMID 18691415, Table5b1

Genes (33):
- ACVR1 (activin A receptor type 1)
- AHI1 (Abelson helper integration site 1)
- ARMC5 (armadillo repeat containing 5)
- BACE1 (beta-secretase 1)
- CDC42BPB (CDC42 binding protein kinase beta)
- COG4 (component of oligomeric golgi complex 4)
- CSDE1 (cold shock domain containing E1)
- FADS2 (fatty acid desaturase 2)
- GALR1 (galanin receptor 1)
- HARS1 (histidyl-tRNA synthetase 1)
- KNL1 (kinetochore scaffold 1)
- MTA1 (metastasis associated 1)
- NAT1 (N-acetyltransferase 1)
- NIPBL (NIPBL cohesin loading factor)
- NKAPD1 (NKAP domain containing 1)
- NLK (nemo like kinase)
- NR4A2 (nuclear receptor subfamily 4 group A member 2)
- OS9 (OS9 endoplasmic reticulum lectin)
- PAH (phenylalanine hydroxylase)
- PPP3CB (protein phosphatase 3 catalytic subunit beta)
- RFX3 (regulatory factor X3)
- RORB (RAR related orphan receptor B)
- SCAMP4 (secretory carrier membrane protein 4)
- SERPING1 (serpin family G member 1)
- SGIP1 (SH3GL interacting endocytic adaptor 1)
- SHOX (SHOX homeobox)
- SRA1 (steroid receptor RNA activator 1)
- STK38 (serine/threonine kinase 38)
- TARBP2 (TARBP2 subunit of RISC loading complex)
- TM9SF3 (transmembrane 9 superfamily member 3)
- TP53BP2 (tumor protein p53 binding protein 2)
- WDR1 (WD repeat domain 1)
- ZMAT3 (zinc finger matrin-type 3)

Signature: Colon_Solmi08_36genes
Table 5b. Significantly up regulated genes for Cx10 treatment Genes were selected with p-values < 0.05 and a fold change above 2 (Up-regulated) or below «(Down-regulated) in both cell lines. E = Epidermal growth factor 10 nmol/L; Cx10 = cetuximab 10 nmol/L; Gb = gefitinib 1?mol/L.
